# MOLM14

Organism: Homo sapiens
Source: Harmonizome dataset DepMap CRISPR Gene Dependency
Set type: cell line
Association: gene-cell line associations by sensitivity of cell line to gene knockdown
Measurement: relative cell proliferation

Acute Myeloid Leukemia cell line (Cancer Dependency Map)

Genes (1176):
GPR162, SIRT6, LDLRAD4, DENND6B, SORBS3, URAD, HSPA1L, PDGFB, CPLX3, GRAP2, CIMAP1D, AHRR, JMJD1C, FYB1, ZFP64, KIAA0319, SLC45A1, ZNF613, HOXA10, SEMA4D, AGPS, SLC35G6, IRF8, TTC33, RTL8A,
SULT4A1, WDFY3, SIK3, TXNIP, WSB1, CD6, KHDC1, KMT5C, PPP1R18, FLT3, FGF18, PSIP1, MICU1, PRKX, CXCL8, COQ6, HOOK2, NT5C1A, CUL9, TERT, FBXO16, PRELP, JADE2, TTYH3, ABCC3,
ZNF701, GABRR2, MR1, ASXL3, TEK, GFI1, NSG1, ZFYVE28, FANK1, KRT32, C4orf17, IGFALS, MYOM2, IGFBP4, SEMA3G, PDE7A, TBXAS1, CIB4, XYLT1, CTAG2, APOBEC3G, ST8SIA4, TMEM63A, PDYN, UBAC1,
ZFAND2B, DACH1, MATCAP1, TUBB2A, SIN3B, PDCD10, ZC3H7A, CARF, MAML1, MEIS1, TRPV4, WFDC8, NBEAL2, DENND4A, HMGB2, RNF170, RPS6KA1, BLOC1S1, RRM2B, HDAC8, RNF5, MAP3K5, DCUN1D3, ZSCAN2, SOWAHB,
PFKL, C19orf67, L3MBTL2, PNOC, ZNF644, SRA1, PAN3, OR2T29, LDLRAP1, PDX1, ACP3, GFY, MTUS2, MPV17, CD70, CRIP2, OR2T35, DRAXIN, STAT5B, PAQR7, RXFP1, ETV2, VAPA, MGAM, FCRL6,
MAP7, OPRL1, RABEPK, BTN2A2, LBX1, SENP5, ZC3H15, BCAT2, LYPLA2, MAP3K7CL, XAF1, ENC1, PSPN, YBEY, CLDN8, EGFL8, ATP11B, SH3BP1, CEP170B, ZBTB40, RHOBTB2, KLHL18, MAZ, LHX4, PDXK,
CEBPA, CCL11, NUDT1, DCLRE1A, HSPBAP1, EPM2A, ZMYM3, RNASEH1, SEMA4G, ZNF618, L2HGDH, C2CD4B, SPI1, GSC2, IPMK, CEACAM5, UBASH3B, HGFAC, BRD9, SNX3, APOA5, SLC10A2, PLEKHF1, INAFM1, ABHD14A,
BCL2, TMEM222, APOBEC3A, FUZ, KAT6A, CR1L, WDFY2, FANCG, SATB1, UBTD2, GRIN1, CMTM4, ERCC1, GABRP, KRT4, EPS15, NCOA3, ALAD, AKAP1, PYCR1, GSDME, SDSL, SPACA4, DNASE1L1, EPSTI1,
SDHAF4, MLLT10, CBL, SOX14, ZNF280D, IL24, ATP12A, GDPD5, LILRA2, RAB29, ATPAF2, KRT5, OR52H1, SIL1, CNOT4, PIK3CD, HNRNPAB, ZFYVE16, EIF2D, MSC, WDR89, WFDC3, CCL3, UGT2A3, PEX11G,
MYCBP, SAP30, SIRT3, CDCA7, CLSTN2, NAT8, PRR12, TPMT, CSF1R, CASQ1, CD300E, EVPLL, SNX31, SLC35G3, DRD1, CCDC121, TOP2B, FKBP8, PEX7, C1orf210, ESD, CBS, IPO4, SLC2A5, NPDC1,
PTK7, RADIL, PASK, CRP, TTBK1, DLK2, SCARB1, TFEB, TMEM74B, XTBD1, TRAPPC6B, IBSP, KCNA6, LRP8, ANKDD1B, FOSL2, ZG16, ZFP3, GAB2, MFSD6L, GPR151, FGFBP1, FAM162B, MBOAT7, COQ10B,
RGL2, DUSP23, CELA2A, MMP17, SUB1, CFHR1, MED13L, CBLN3, BAG2, GSS, HDGFL2, ZC3H4, IRF2, ATP2B2, GHRL, ADGRB2, C2CD4A, CAPN2, MPPE1, MTCH1, HMBS, DYRK1A, ANAPC16, COX16, NADK2,
ICAM5, GTF2I, UBE3C, KDM1B, TACO1, IQGAP3, CCDC8, PYGM, FLI1, NUBPL, WNT10A, SLC5A3, PLA2G4B, ST6GALNAC4, MSANTD2, MBD2, LYST, ABHD4, ZNF705B, ATP2C2, LGMN, GALNT13, GBA1, RHOBTB3, PLAGL2,
FOXL2NB, COL20A1, RCBTB2, GLS2, RAB34, KCNN2, DNAJA2, UGT1A9, MDH2, ZNF503, ZNF512, HTR5A, MLN, RBPJ, RAMP2, ATN1, TBC1D12, PTH2, UNC13D, COA8, GSE1, LOXL2, NOMO2, HIC2, HELZ,
ABL2, MEF2D, ACP1, PHIP, KHDC1L, CFAP418, PIK3C2B, NFE2L1, LSM1, CA8, GDF7, DHX29, ERICH5, CAND2, PRR22, NDUFAF6, IRAK1BP1, RAPSN, MARVELD2, ZNF554, FOXN1, ZMYM6, SLC38A5, HOMER3, PIEZO1,
FAM86B2, FGF23, PWWP2A, XCL1, KCTD17, OR2G6, PRKCG, SERTAD1, PLPP7, MAGEB6, PHEX, NECTIN1, PSG9, ADCY3, XPNPEP3, HMX3, PGAP1, SLCO1C1, PLEKHH3, AURKC, ZBTB2, CCDC68, ZDHHC19, OPN1SW, SBNO2,
CYB5R2, BCL11A, NECTIN2, HECW2, GTPBP8, IFITM10, NUDT5, PALM, SS18L1, PRG3, DAZAP1, GIPC2, IER3, LRTM2, BNIP5, ACSL1, SIRT7, METTL27, FGR, ANKRD46, TBCCD1, ZDHHC13, PSME2, OR5B17, PENK,
GJD3, LCN12, MYO3B, CHRAC1, SLC71A1, GNG5, USB1, SPIRE2, JADE1, TEX22, GLI4, DNASE1, ELOVL1, LEFTY1, TMEM276, SPANXN3, MTO1, TTL, APCDD1, ENTREP3, SLC6A4, BPGM, SUPT7L, MRM3, IQCJ,
UROS, CCNG1, PCYOX1, LIPT1, TTC14, FANCC, FOXRED1, DUSP22, HOXA2, USP12, UBOX5, CPQ, MEA1, NKX2-1, MED13, KCNN1, OMG, OOEP, UBXN4, FGD3, OTUD6B, MNMIP1, TMEM69, KRT80, IRF2BP2,
ST3GAL1, COQ7, SLC22A17, ABCB10, ATP6V0E2, RNFT2, IREB2, ABCA10, PREPL, PLG, SMARCC1, COQ5, ZNF521, RBMS3, TAL2, ZNF337, RGS16, TMOD4, ACTA1, XRCC4, FADS3, KLHL14, NDUFA7, BIN2, BRIP1,
CCNDBP1, SIGLEC7, RARA, DNAJC2, TNFRSF10B, CYP17A1, MRPL52, CD52, PEDS1, ALAS1, ROPN1L, TNFRSF10A, ACSL4, CLN5, VPS33B, ZNF646, NOVA2, SHD, PPOX, PSMB10, PRSS21, NMNAT3, CIDEC, DPY19L1, PREX1,
RING1, CISD1, HSP90AB1, MIXL1, TBC1D14, KRT1, TMEM127, KLF8, MPV17L, VSIG8, GLO1, GNB1, OR6C3, MRPL42, EIF4H, MYSM1, OR2B11, SMCO1, GTPBP3, USP35, TMEM208, TMEM204, CBX7, NFU1, FBXL14,
BIK, LIPT2, PGC, PNLDC1, NCALD, SLCO2B1, ZNF264, ADSS1, NGRN, MCPH1, TRIP6, AQP2, SLC6A6, TLX1, REXO2, PHETA1, C2, SET, BCKDHB, MDM4, TMBIM1, ZNF124, KAT7, CSK, DPT,
FICD, LRRC8C, PPM1M, POLD4, CYB5R1, KRTAP5-10, KRT31, TK1, ZNF280A, ZNF80, CITED2, SLC7A10, GLS, MAPK4, MYH6, CFAP119, CLPX, EXD3, LPAR4, TOR1B, MTRFR, ATP2B1, CD300C, CAMSAP3, PCDH1,
HORMAD1, TYMP, RHBDL1, IFI27L1, QRICH1, HEATR5B, AMT, PCDHB4, LZIC, RAB13, FUT6, NT5C3B, ELN, TUBB3, CASP4, TMOD2, SLX4, DOT1L, GPATCH2, FH, MLLT6, TINAGL1, TRMT1L, CUEDC2, UBXN1,
ASB8, KRTAP21-2, KIRREL1, SLC7A6, MCF2L2, ABHD17A, OR4D5, RAG2, ZFAND4, HLA-DMA, BBC3, PLBD2, UGT3A2, TMEM239, TRIM25, TMT1B, NRBP2, KCTD9, ALDH1L2, CCDC66, STAG3, DALRD3, PPCDC, HCN2, LINGO4,
PTGS2, FCGR2B, MYB, MUSTN1, C17orf107, FASTKD1, PET117, MTFMT, NTRK2, NANP, IL6R, MBNL1, MPV17L2, MATN2, MAP2K6, FNDC1, C10orf88, ZSWIM6, CASKIN1, NTAQ1, TCTN1, RFLNA, PPCS, DPPA2, ERVFRD-1,
NPHP4, GRSF1, PFKFB4, RAB18, ADRB3, GTPBP10, CD5, SLC26A1, RBFA, SELENOM, B3GAT2, RALGAPB, FBXO8, CDH23, DRG1, PPP1R35, ZNRF1, ZNF594, CDK13, COX18, DDX17, CPA5, PGAM4, IL12RB1, BDH1,
PPP6R1, VPS35L, DNMT3L, SSC5D, MARCHF6, RRAS, HCCS, NAB2, IL15RA, MED23, ZNF398, SWI5, EPN1, SP1, WFIKKN2, CHKB, LAP3, UBE2T, SELENOT, DNMT3A, TRABD, ALOX15B, CIMAP1B, COL9A1, PRR15,
MAP3K12, OR4C3, HLA-C, DPH6, OXR1, BOLA1, MESP2, KAT14, SIRPB1, NUDT16L1, RCOR1, TMUB2, RAD54L2, HOXB1, TSSC4, SPATA31F1, ACAD9, ATAD5, NDUFB2, MAG, SNX21, SAMD10, GDF1, NDUFS7, GADD45GIP1,
CBX5, TMEM129, INHBC, FAAH, KLHDC4, BZW1, KMT2A, SLC12A2, NLRP3, RAMP1, WASHC2C, NKTR, PUS1, TMEM108, RAB5C, OGFOD2, HSD11B1L, CALML4, MESD, RLF, FANCI, SLAMF7, FHIP2B, SLC22A7, NDUFA9,
FBXL19, MTERF4, MANBAL, BNIP3L, IFITM2, DNMT3B, CD300A, SLC35F1, BLK, CCND3, G6PD, CYP1A1, TIMMDC1, WDR81, PTP4A2, RNF151, TMPRSS13, BSPRY, SPTLC2, RANBP3, TASP1, FAXDC2, EVL, OR2T27, ANAPC7,
C1S, CARS2, PITX1, ICMT, GABRA4, ZNF771, PSMF1, ZIC1, C1orf216, MECR, FANCF, PPM1D, ZEB2, TRIM68, P2RX1, QPCTL, TEX15, SRPK1, MOSMO, WDR59, NUDT3, SKAP1, DPP3, SFXN4, TPRA1,
ITPK1, PIWIL4, PRR32, MUC20, OR13G1, MAFG, RAI14, IKZF1, SYCN, MMEL1, MED15, PHF7, TLK1, PHACTR2, H3-3B, COP1, ARHGAP45, RBM12, MIDN, PNMA8A, MPZL3, SASH1, LGI3, ZBTB33, ABHD5,
NDUFAF5, FAAP100, SLC30A9, MIEN1, RAB42, ACOT13, NDUFA1, KCNN4, RPUSD3, ENDOG, CSRNP2, SYNCRIP, C1orf56, ZNF285, RNF123, PSD, FAM161B, YIF1B, SLC5A8, ERGIC1, MSH5, DUSP28, HNRNPF, TPPP, TRIT1,
FDFT1, LIG1, SDHA, ENTPD3, HNRNPD, ZFAND6, DNAAF5, CUL4A, AFF1, SUCLG2, RASL11A, SMR3A, AK7, NR1I3, FASTKD4, COMMD6, FOXE1, CAVIN1, RBP7, PPP2R5D, ENPEP, PGPEP1, DNAJB1, PLIN3, SVOPL,
ATP9B, PCDHGB6, OR2A2, TSKS, BAG3, SPIDR, PPP2R5C, ADCY7, IGLON5, TBCK, MAPK6, MOB3C, ANKRD42, GPD1L, PLAUR, LHFPL6, MGLL, PDLIM1, GMPR2, GSN, RNASEH2C, ARHGEF5, POGZ, PLTP, PCDHGB7,
STON2, LAIR1, HFE, ADGRA3, RFESD, SMIM3, NDUFV2, ARL6IP1, ICOSLG, CCDC137, SPG11, TAF4, KRTAP5-1, FSTL4, EN1, NDUFC1, POM121, CNR2, BAD, PABIR1, CMIP, RAD51B, NCMAP, SPATA13, CAMKK2,
MRPS33, STX1B, ZNF687, RBFOX3, TIMP3, PRUNE1, CXCR5, CIART, DUSP14, OR2M7, ESRP2, COA6, CHD1, MRGPRX1, MYBPC2, KCNC4, NUDCD1, FBF1, ADAMTSL2, PURG, ZC3H10, GOT2, MRM2, COQ3, KLC4,
TMEM72, ST6GALNAC6, RBM23, FAM186B, DLL4, SYNGR2, DCAF6, ETV5, RPL3L, ATP1B3, PEX19, SFN, CHCHD3, ZNF281, MKRN2OS, PDCD6, NAA30, LRRK1, H3C4, TSC2, CBFB, RALGAPA1, IBA57, TMEM179B, CCDC85B,
DIXDC1, BRINP2, TMX1, CUEDC1, DDX28, LCE4A, RND2, C1orf53, POLG, TRAPPC10, HSPB1, ATRAID, CYP2U1, FIGNL1, TLX3, CX3CR1, DOLK, AKTIP, SHOC2, NGEF, PRR30, SOCS2, TJP2, DNAJC15, BRPF3,
FXYD7, ENTPD6, MAPKAPK2, MUC12, GRTP1, ZBTB32, KCNMB4, FLT3LG, RNF19A, DSCC1, NTN4, FMNL3, OGA, RFPL3, DPCD, LYSET, DEFB135, DTD1, DIO1, DPYSL4, PROKR1, ZMYND8, GPRASP1, SMC1B, CCDC191,
DRAP1, TNFSF11, ARHGEF19, BRD7, RREB1, PRKCD, ACD, TEX2, SCEL, GALNT6, VASH2, OR2L13, NR1D1, TNFSF13, DUSP12, MROH1, RNASEH2A, CALM3, DPH2, GDPD1, APLN, FAM177A1, LRP1, CLEC18B, NLRC5,
NSUN5, FBXO11, THAP4, H2AC7, TMEM185B, MEN1, PXK, PTBP2, HSPA14, KRT78, DENND10, MAST4, HSD3B7, CNTF, SH3PXD2B, OPHN1, POTEF, STRN, EHBP1L1, CIMAP3, HEMK2, CHRNA10, YIPF3, DCAKD, IER5L,
ABHD11, PM20D1, MRPS17, GPIHBP1, COMMD1, ATXN2L, HEXD, ZNF467, ZNF629, FHOD1, ARMH3, MUC4, C3orf70, TMEM218, VEZF1, GATC, OSCAR, APOBEC1, MRRF, P4HB, STRN3, PTGES2, PHC3, PRSS3, VWF,
TNPO1, HYAL1, TFB1M, UCK2, ZNF551, HSPH1, NDUFAF3, KRTAP12-4, ISCA1, SLC4A5, SLC7A5, PLAC8, ZNF318, CIMIP7, PHRF1, KCNJ11, SS18, ZNF609, TNFSF14, MAP3K10, CCNC, NOA1, SETD2, SLC15A4, EXTL1,
ALOX12, TADA1, SLC17A7, BMF, CD300LB, DCLK1, PPM1K, LCMT2, POLG2, IL17D, RMDN1, BIRC2, PET100, SEPHS1, PEF1, MRPL20, TRIM6, ARHGEF1, MOB3B, ANKHD1, DNAAF1, ABTB2, GJC3, TRUB2, SLIRP,
MLX

Link: https://depmap.org/portal/cell_line/ACH-001574
